Organism: Candidozyma auris
Source: Gene Ontology annotations
Aspect: biological process
Evidence codes: IEA electronic annotation

Genes annotated directly (1):
- B9J08_000076: acts upstream of or within, IEA

GO term: actin crosslink formation
The process in which two or more actin filaments are connected together by proteins that act as crosslinks between the filaments. The crosslinked filaments may be on the same or differing axes.
Identifier: GO:0051764
Synonyms: actin crosslinking; formation of actin crosslink
Parent terms: is a actin filament organization
